Organism: Homo sapiens
Source: Harmonizome dataset GeneRIF Biological Term Annotations
Set type: biological term
Association: gene-biological term associations from literature-supported statements describing functions of genes
Measurement: association by literature curation

Genes (10):
- BIRC5 (baculoviral IAP repeat containing 5)
- CAMTA1 (calmodulin binding transcription activator 1)
- KDR (kinase insert domain receptor)
- MADD (MAP kinase activating death domain)
- MMP2 (matrix metallopeptidase 2)
- PLAU (plasminogen activator, urokinase)
- TFE3 (transcription factor binding to IGHM enhancer 3)
- VEGFA (vascular endothelial growth factor A)
- WWTR1 (WW domain containing transcription regulator 1)
- YAP1 (Yes1 associated transcriptional regulator)

Gene set: ehe
